microRNA set: MRPL37
Species: Homo sapiens
Database: miEAA, NPInter precursor

microRNAs (4):
hsa-mir-32, hsa-mir-181d, hsa-mir-137, hsa-mir-181c
